Organism: Schizosaccharomyces pombe
Source: Gene Ontology annotations
Aspect: molecular function
Evidence codes: ISO sequence orthology

Genes annotated directly (1):
- npp1 (nucleotide pyrophosphatase): enables, ISO

Further genes annotated to more specific terms (1):
SPOM_SPBC1778.03C

GO term: dinucleotide phosphatase activity
Catalysis of the reaction: a dinucleotide + H2O = 2 mononucleotides.
Identifier: GO:0004551
Synonyms: nucleotide pyrophosphatase activity
Parent terms: is a pyrophosphatase activity
Child terms with annotated genes: NAD+ diphosphatase activity (1); NADH pyrophosphatase activity (1)
